Organism: Aspergillus nidulans FGSC A4
Source: Gene Ontology annotations
Aspect: cellular component
Evidence codes: IBA biological aspect of ancestor; IEA electronic annotation

Genes annotated directly (6):
- ANIA_10719 (U4/U6-U5 snRNP complex subunit LSM6): part of, IEA
- ANIA_00767 (putative small nuclear ribonucleoprotein (LSM7)): part of, IBA; IEA
- LSM5: part of, IBA
- LSM3: part of, IBA
- ANIA_10963 (Sm-like protein LSM2): part of, IBA
- LSM4: part of, IEA

GO term: Lsm1-7-Pat1 complex
A conserved, heteroheptameric, cytoplasmic protein complex composed of Lsm1, Lsm2, Lsm3, Lsm4, Lsm5, Lsm6, Lsm7, and Pat1, or orthologs thereof, that shows a strong binding preference for oligoadenylated RNAs over polyadenylated RNAs. May bind further associated proteins. Facilitates the deadenylation-dependent decapping of mRNA in the P-body thereby regulating mRNA decay and subsequent degradation by the 5' to 3' pathway.
Identifier: GO:1990726
Parent terms: is a Sm-like protein family complex
